Voltage gated Potassium channels
Homo sapiens, Harmonizome dataset Reactome Pathways

Link: http://www.reactome.org/PathwayBrowser/#/R-HSA-1296072
Set type: pathway
Association: protein-pathway associations from curated pathways
Measurement: association by literature curation

Genes (43):
- KCNA1 (potassium voltage-gated channel subfamily A member 1)
- KCNA10 (potassium voltage-gated channel subfamily A member 10)
- KCNA2 (potassium voltage-gated channel subfamily A member 2)
- KCNA3 (potassium voltage-gated channel subfamily A member 3)
- KCNA4 (potassium voltage-gated channel subfamily A member 4)
- KCNA5 (potassium voltage-gated channel subfamily A member 5)
- KCNA6 (potassium voltage-gated channel subfamily A member 6)
- KCNA7 (potassium voltage-gated channel subfamily A member 7)
- KCNAB1 (potassium voltage-gated channel subfamily A regulatory beta subunit 1)
- KCNAB2 (potassium voltage-gated channel subfamily A regulatory beta subunit 2)
- KCNAB3 (potassium voltage-gated channel subfamily A regulatory beta subunit 3)
- KCNB1 (potassium voltage-gated channel subfamily B member 1)
- KCNB2 (potassium voltage-gated channel subfamily B member 2)
- KCNC1 (potassium voltage-gated channel subfamily C member 1)
- KCNC2 (potassium voltage-gated channel subfamily C member 2)
- KCNC3 (potassium voltage-gated channel subfamily C member 3)
- KCNC4 (potassium voltage-gated channel subfamily C member 4)
- KCND1 (potassium voltage-gated channel subfamily D member 1)
- KCND2 (potassium voltage-gated channel subfamily D member 2)
- KCND3 (potassium voltage-gated channel subfamily D member 3)
- KCNF1 (potassium voltage-gated channel modifier subfamily F member 1)
- KCNG1 (potassium voltage-gated channel modifier subfamily G member 1)
- KCNG2 (potassium voltage-gated channel modifier subfamily G member 2)
- KCNG3 (potassium voltage-gated channel modifier subfamily G member 3)
- KCNG4 (potassium voltage-gated channel modifier subfamily G member 4)
- KCNH1 (potassium voltage-gated channel subfamily H member 1)
- KCNH2 (potassium voltage-gated channel subfamily H member 2)
- KCNH3 (potassium voltage-gated channel subfamily H member 3)
- KCNH4 (potassium voltage-gated channel subfamily H member 4)
- KCNH5 (potassium voltage-gated channel subfamily H member 5)
- KCNH6 (potassium voltage-gated channel subfamily H member 6)
- KCNH7 (potassium voltage-gated channel subfamily H member 7)
- KCNH8 (potassium voltage-gated channel subfamily H member 8)
- KCNQ1 (potassium voltage-gated channel subfamily Q member 1)
- KCNQ2 (potassium voltage-gated channel subfamily Q member 2)
- KCNQ3 (potassium voltage-gated channel subfamily Q member 3)
- KCNQ4 (potassium voltage-gated channel subfamily Q member 4)
- KCNQ5 (potassium voltage-gated channel subfamily Q member 5)
- KCNS1 (potassium voltage-gated channel modifier subfamily S member 1)
- KCNS2 (potassium voltage-gated channel modifier subfamily S member 2)
- KCNS3 (potassium voltage-gated channel modifier subfamily S member 3)
- KCNV1 (potassium voltage-gated channel modifier subfamily V member 1)
- KCNV2 (potassium voltage-gated channel modifier subfamily V member 2)
